# cell wall-bounded periplasmic space

Organism: Candida tropicalis MYA-3404
Source: Gene Ontology annotations
Aspect: cellular component
Evidence codes: IEA electronic annotation

The region between the plasma membrane and the cell wall in organisms lacking an outer cell membrane such as yeast and Gram positive bacteria. The region is thinner than the equivalent in Gram negative bacteria.

Genes annotated directly (3):
- CTRG_00890 (histidine phosphatase family protein): located in, IEA
- CTRG_04132 (5'/3'-nucleotidase SurE): located in, IEA
- HEX1 (Hex1p): located in, IEA

Identifier: GO:0030287
Synonyms: cell wall bounded periplasmic space; cell wall-enclosed periplasmic space
Parent terms: is a periplasmic space
